transketolase activity
Candida tropicalis MYA-3404, Gene Ontology annotations

Catalysis of the reversible transfer of a 2-carbon ketol group (CH2OH-CO-) from a ketose phosphate donor to an aldose phosphate acceptor.

Identifier: GO:0004802
Parent terms: is a transketolase or transaldolase activity
Aspect: molecular function
Evidence codes: IEA electronic annotation

Genes annotated directly (1):
- TKL1 (transketolase): enables, IEA
